# phospholipase activator activity

Organism: Homo sapiens
Source: miEAA, miRPathDB GO Molecular function mature

microRNAs (6):
hsa-miR-125a-5p hsa-miR-2117 hsa-miR-3680-3p hsa-miR-4261 hsa-miR-618 hsa-miR-6835-3p
